Organism: Rattus norvegicus
Source: Rat Genome Database, Mammalian Phenotype annotations

Genes whose perturbation gives this phenotype (1):
- Esr1 (estrogen receptor 1): PMID:24506075

Further genes annotated to more specific terms (8):
Dnd1, Brca2, Il15, Ahr, Csf1r, Esr2, Atm, Spata22

Phenotype: abnormal female reproductive system morphology
any structural anomaly of the organs associated with producing offspring in the sex that bears the offspring
Identifier: MP:0001119
Synonyms: abnormal female reproductive anatomy morphology
Parent terms: is a abnormal reproductive system morphology
Child terms with annotated genes: abnormal female genitalia morphology (8)
